# EMETINE

Organism: Homo sapiens
Source: DSigDB
Evidence: ChEMBL activity

Targets (3):
- MTOR (mechanistic target of rapamycin kinase): Potency 5211.9 nM
- HIF1A (hypoxia inducible factor 1 subunit alpha)
- ATAD5 (ATPase family AAA domain containing 5): Potency 259.2 nM
